Organism: Homo sapiens
Source: Harmonizome dataset HPO Gene-Disease Associations
Set type: phenotype
Association: gene-phenotype associations by mapping disease genes to disease phenotypes
Measurement: association by data aggregation

Genes (19):
- DOK7 (docking protein 7)
- LHX3 (LIM homeobox 3)
- PIGA (phosphatidylinositol glycan anchor biosynthesis class A)
- WNT3 (Wnt family member 3)
- OTX2 (orthodenticle homeobox 2)
- L1CAM (L1 cell adhesion molecule)
- RAPSN (receptor associated protein of the synapse)
- SOX2 (SRY-box transcription factor 2)
- HESX1 (HESX homeobox 1)
- EZH2 (enhancer of zeste 2 polycomb repressive complex 2 subunit)
- HCCS (holocytochrome c synthase)
- POU1F1 (POU class 1 homeobox 1)
- SOX3 (SRY-box transcription factor 3)
- HYLS1 (HYLS1 centriolar and ciliogenesis associated)
- LHX4 (LIM homeobox 4)
- PROP1 (PROP paired-like homeobox 1)
- FGFR1 (fibroblast growth factor receptor 1)
- PROKR2 (prokineticin receptor 2)
- FGFR2 (fibroblast growth factor receptor 2)

Gene set: absent septum pellucidum
Absence of the septum pellucidum. (Human Phenotype Ontology, HP_0001331)
Link: http://compbio.charite.de/hpoweb/showterm?id=HP:0001331
